# autosomal recessive nonsyndromic deafness 86

Organism: Caenorhabditis elegans
Source: Alliance of Genome Resources disease annotations
Evidence codes: IEA electronic annotation

An autosomal recessive nonsyndromic deafness that has material basis in mutation in the TBC1D24 gene on chromosome 16p13.

Associated genes (1):
- tbc-7 (Rab-GAP TBC domain-containing protein;TLDc domain-containing protein): implicated via orthology, IEA based on TBC1D24 (Hsa), Tbc1d24 (Mmu)

Identifier: DOID:0110532
Synonyms: autosomal recessive deafness 86; AUTOSOMAL RECESSIVE NONSYNDROMIC HEARING LOSS 86; DFNB86
Parent terms: is a autosomal recessive nonsyndromic deafness
